Ochotona himalayana: curated Gene Ontology annotations
Source: UniProt-GOA
Evidence codes: ISS sequence or structural similarity

mitochondrial inner membrane (cellular component, GO:0005743)
- MT-CYB (Cytochrome b): located in, ISS
